Structure: metathoracic neuroblast NB3-5
Species: Drosophila melanogaster
Database: Alliance of Genome Resources curated wild-type expression
Description: Any neuroblast NB3-5 (FBbt:00001375) that is part of some metathoracic segment (FBbt:00000019).
Identifier: FBbt:00049173
Synonyms: metathoracic neuroblast 9; metathoracic neuroblast NB3-5; neuroblast 9 of metathoracic segment; neuroblast NB3-5 of metathoracic segment; T3 neuroblast 9; T3 neuroblast NB3-5
Parent terms: is a thoracic neuroblast NB3-5; part of metathoracic segment

Genes expressed here (1):
- ham (hamlet): (embryonic stage 17, in situ reporter) PMID:28392108; (embryonic stage 14, in situ reporter) PMID:28392108; 9 more
